# malate dehydrogenase activity

Organism: Drosophila melanogaster
Source: Gene Ontology annotations
Aspect: molecular function
Evidence codes: IDA direct assay; IEA electronic annotation

Catalysis of the reversible conversion of pyruvate or oxaloacetate to malate.

Genes annotated directly (4):
- Mdh1 (Malate dehydrogenase 1): enables, IEA
- Mdh2 (Malate dehydrogenase 2): enables, IDA PMID:20063412
- CG10749 (uncharacterized protein): enables, IEA
- CG10748 (uncharacterized protein): enables, IEA

Further genes annotated to more specific terms (5):
- CG7848 (uncharacterized protein)
- Men (Malic enzyme)
- Men-b (Malic enzyme b)
- Menl-1 (Malic enzyme like-1)
- Menl-2 (Malic enzyme like-2)

Identifier: GO:0016615
Parent terms: is a oxidoreductase activity, acting on CH-OH group of donors
Child terms with annotated genes: malic enzyme activity (5); L-malate dehydrogenase (NAD+) activity (4)
